Gene set: MP_HERNIATED_LIVER
Species: Mus musculus
Database: MSigDB 2026.2.Mm, Mammalian Phenotype Ontology
Description: protrusion of any portion of the liver from its normal anatomical position
Exact source: MP:0010912

Members (20):
4933434E20Rik, Apob, Atp11a, Cfap53, Crim1, D930028M14Rik, Exoc3l2, Myh10, Nprl3, Nxn, Psph, Pth1r, Sh3pxd2a, Shroom3, Slc25a20, Slc5a7, Slit3, Traf6, Txndc15, Zmynd11
